# Atrial Septal Defect, Secundum Type

Organism: Rattus norvegicus
Source: Rat Genome Database disease ontology annotations
Evidence codes: ISO sequence orthology

Genes annotated directly (1):
- Sos1 (SOS Ras/Rac guanine nucleotide exchange factor 1): ISO PMID:21041952

Identifier: DOID:9001891
Parent terms: is a atrial heart septal defect
